microRNA set: negative regulation of bile acid secretion (GO:0120190)
Species: Mus musculus
Database: miEAA, GO Annotations mature

microRNAs (1):
- mmu-miR-33-5p
